2'-deoxyadenosine deaminase activity
Gallus gallus, Gene Ontology annotations

Catalysis of the reaction: 2'-deoxyadenosine + H+ + H2O = 2'-deoxyinosine + NH4+.

Identifier: GO:0046936
Synonyms: deoxyadenosine deaminase reaction
Parent terms: is a hydrolase activity, acting on carbon-nitrogen (but not peptide) bonds, in cyclic amidines; is a deaminase activity
Aspect: molecular function
Evidence codes: IEA electronic annotation; ISS sequence or structural similarity

Genes annotated directly (1):
- ADA (adenosine deaminase): enables, IEA; ISS
